# Macrophage, Cardiovascular system

Organism: Mus musculus
Source: CellMarker 2.0
Tissue: Cardiovascular system
Condition: normal

Marker genes (4):
- Ccr2 (C-C motif chemokine receptor 2): experiment (PMID 33031383)
- Fcgr1 (Fc receptor, IgG, high affinity I): reported as CD64; experiment (PMID 33031383)
- Itgam (integrin alpha M): experiment (PMID 33031383)
- MHCII: experiment (PMID 33031383)

Cell Ontology: CL:0000235
Papers: Network analysis of transcriptomic diversity amongst resident tissue macrophages and dendritic cells in the mouse mononuclear phagocyte system. PLoS biology 2020 (PMID 33031383)
